Organism: Mus musculus
Source: miEAA, miRBase Seed family mature

microRNAs (1):
mmu-miR-6984-5p

microRNA set: CUGAAAG
